# Mpp10 complex

Organism: Gallus gallus
Source: Gene Ontology annotations
Aspect: cellular component
Evidence codes: IBA biological aspect of ancestor; IEA electronic annotation

A protein complex that forms a subcomplex of the 90S preribosome. In S. cerevisiae, it is composed of Mpp10p, Imp3p and Imp4p.

Genes annotated directly (3):
- IMP3 (IMP3, U3 small nucleolar ribonucleoprotein, homolog (yeast)): part of, IBA; IEA
- IMP4 (IMP4 homolog, U3 small nucleolar ribonucleoprotein): part of, IBA; IEA
- MPHOSPH10 (M-phase phosphoprotein 10): part of, IEA; IBA

Identifier: GO:0034457
Parent terms: is a nuclear protein-containing complex; part of nucleolus; part of 90S preribosome
